Organism: Homo sapiens
Source: miEAA, GO Annotations indirect mature

microRNAs (239):
hsa-let-7a-5p, hsa-let-7b-5p, hsa-let-7c-5p, hsa-let-7d-5p, hsa-let-7e-5p, hsa-let-7f-5p, hsa-let-7g-5p, hsa-let-7i-5p, hsa-miR-1-3p, hsa-miR-10a-5p, hsa-miR-10b-5p, hsa-miR-1226-3p, hsa-miR-1227-3p, hsa-miR-1262, hsa-miR-1273h-5p, hsa-miR-1277-5p, hsa-miR-1285-3p, hsa-miR-136-5p, hsa-miR-141-3p, hsa-miR-148a-5p, hsa-miR-148b-3p, hsa-miR-149-3p, hsa-miR-16-5p, hsa-miR-17-5p, hsa-miR-181a-5p,
hsa-miR-181b-5p, hsa-miR-181c-5p, hsa-miR-181d-5p, hsa-miR-1827, hsa-miR-186-5p, hsa-miR-190a-3p, hsa-miR-191-3p, hsa-miR-193b-3p, hsa-miR-196a-3p, hsa-miR-19a-3p, hsa-miR-19b-3p, hsa-miR-200a-3p, hsa-miR-204-5p, hsa-miR-210-5p, hsa-miR-211-5p, hsa-miR-2115-5p, hsa-miR-217-5p, hsa-miR-218-5p, hsa-miR-24-3p, hsa-miR-26b-5p, hsa-miR-296-3p, hsa-miR-302b-5p, hsa-miR-302d-5p, hsa-miR-30a-5p, hsa-miR-30b-3p,
hsa-miR-30c-1-3p, hsa-miR-30c-2-3p, hsa-miR-3122, hsa-miR-3136-5p, hsa-miR-3163, hsa-miR-3174, hsa-miR-3183, hsa-miR-3187-5p, hsa-miR-320a-3p, hsa-miR-323a-5p, hsa-miR-324-3p, hsa-miR-324-5p, hsa-miR-329-3p, hsa-miR-339-5p, hsa-miR-340-5p, hsa-miR-34a-5p, hsa-miR-3529-3p, hsa-miR-3613-3p, hsa-miR-3613-5p, hsa-miR-362-3p, hsa-miR-3620-3p, hsa-miR-3622a-3p, hsa-miR-3622b-3p, hsa-miR-365a-3p, hsa-miR-365b-3p,
hsa-miR-3674, hsa-miR-3689a-3p, hsa-miR-3689b-3p, hsa-miR-3689c, hsa-miR-3689d, hsa-miR-371b-5p, hsa-miR-373-5p, hsa-miR-376a-5p, hsa-miR-377-5p, hsa-miR-383-3p, hsa-miR-3913-5p, hsa-miR-3924, hsa-miR-3927-3p, hsa-miR-3929, hsa-miR-3938, hsa-miR-3973, hsa-miR-3977, hsa-miR-423-3p, hsa-miR-4252, hsa-miR-4266, hsa-miR-4277, hsa-miR-4284, hsa-miR-4318, hsa-miR-4418, hsa-miR-4434,
hsa-miR-4439, hsa-miR-4451, hsa-miR-4458, hsa-miR-4466, hsa-miR-4478, hsa-miR-4500, hsa-miR-4505, hsa-miR-450a-1-3p, hsa-miR-4513, hsa-miR-4516, hsa-miR-4517, hsa-miR-4536-5p, hsa-miR-4537, hsa-miR-454-5p, hsa-miR-455-3p, hsa-miR-4649-3p, hsa-miR-4662a-5p, hsa-miR-4668-5p, hsa-miR-4695-5p, hsa-miR-4699-5p, hsa-miR-4701-3p, hsa-miR-4709-3p, hsa-miR-4722-5p, hsa-miR-4723-3p, hsa-miR-4728-5p,
hsa-miR-4733-5p, hsa-miR-4746-3p, hsa-miR-4747-5p, hsa-miR-4749-3p, hsa-miR-4755-5p, hsa-miR-4760-5p, hsa-miR-4768-3p, hsa-miR-4779, hsa-miR-4786-3p, hsa-miR-4793-3p, hsa-miR-484, hsa-miR-485-5p, hsa-miR-5006-3p, hsa-miR-5011-5p, hsa-miR-508-5p, hsa-miR-509-3-5p, hsa-miR-509-5p, hsa-miR-515-5p, hsa-miR-5189-5p, hsa-miR-518e-3p, hsa-miR-5196-5p, hsa-miR-519e-5p, hsa-miR-520g-3p, hsa-miR-520h, hsa-miR-548ao-5p,
hsa-miR-548ax, hsa-miR-548c-3p, hsa-miR-551b-5p, hsa-miR-556-5p, hsa-miR-5580-3p, hsa-miR-5581-3p, hsa-miR-5584-3p, hsa-miR-5589-5p, hsa-miR-5690, hsa-miR-5703, hsa-miR-5787, hsa-miR-584-3p, hsa-miR-6073, hsa-miR-6086, hsa-miR-6089, hsa-miR-612, hsa-miR-6134, hsa-miR-615-3p, hsa-miR-616-5p, hsa-miR-623, hsa-miR-642a-3p, hsa-miR-642b-3p, hsa-miR-6499-3p, hsa-miR-6507-5p, hsa-miR-6512-3p,
hsa-miR-6513-5p, hsa-miR-6516-5p, hsa-miR-652-3p, hsa-miR-661, hsa-miR-665, hsa-miR-671-5p, hsa-miR-6720-5p, hsa-miR-6730-3p, hsa-miR-6736-5p, hsa-miR-6741-5p, hsa-miR-6742-3p, hsa-miR-6746-5p, hsa-miR-675-5p, hsa-miR-6765-3p, hsa-miR-6769b-3p, hsa-miR-6771-5p, hsa-miR-6776-5p, hsa-miR-6777-3p, hsa-miR-6779-5p, hsa-miR-6780a-5p, hsa-miR-6782-3p, hsa-miR-6785-5p, hsa-miR-6788-5p, hsa-miR-6799-5p, hsa-miR-6800-3p,
hsa-miR-6807-3p, hsa-miR-6807-5p, hsa-miR-6808-5p, hsa-miR-6831-5p, hsa-miR-6840-3p, hsa-miR-6849-3p, hsa-miR-6851-5p, hsa-miR-6855-3p, hsa-miR-6857-3p, hsa-miR-6858-3p, hsa-miR-6860, hsa-miR-6883-3p, hsa-miR-6883-5p, hsa-miR-6884-5p, hsa-miR-6885-3p, hsa-miR-6892-3p, hsa-miR-6893-5p, hsa-miR-6894-5p, hsa-miR-7-5p, hsa-miR-7106-5p, hsa-miR-7160-5p, hsa-miR-7162-3p, hsa-miR-766-3p, hsa-miR-7703, hsa-miR-7706,
hsa-miR-7977, hsa-miR-8061, hsa-miR-8066, hsa-miR-8485, hsa-miR-873-3p, hsa-miR-887-5p, hsa-miR-888-3p, hsa-miR-891b, hsa-miR-9-5p, hsa-miR-921, hsa-miR-935, hsa-miR-939-3p, hsa-miR-940, hsa-miR-98-5p

microRNA set: MIB complex (GO:0140275)
